SH3GL2 (Homo sapiens): relations recorded in curated interaction databases

SH3GL2 interacts with ACTG1 (IntAct/BioGRID/HPRD) [PMID 16169070]; ADAM15 (IntAct/BioGRID/HPRD) [PMID 10531379]; ADAM19 (BioGRID) [PMID 10531379]; ADAM9 (IntAct/BioGRID) [PMID 10531379]; ADGRB2 (IntAct) [PMID 28891236]; ADRA2A (IntAct/DIP) [PMID 25517094]; ADRA2B (IntAct/DIP) [PMID 25517094]; ADRB1 (BIND/HPRD) [PMID 10535961]; ADRB3 (IntAct/DIP) [PMID 25517094]; AMPH (BioGRID/HPRD) [PMID 9315708, 9341169]; APP (BioGRID) [PMID 21832049]; ARHGAP8 (IntAct/BioGRID) [PMID 26186194, 28514442]; ARNT2 (IntAct/BioGRID) [PMID 21988832]; ASAP1 (IntAct) [PMID 16636290]; ATXN2 (IntAct/BioGRID/HPRD) [PMID 16115810, 16713569, 18602463]; AZU1 (IntAct/BioGRID) [PMID 26186194, 28514442, 33961781]; BIN1 (HPRD) [PMID 9315708]; C8G (BIND) [PMID 14737190]; CABIN1 (BIND) [PMID 14737190]; CALM1 (BioGRID) [PMID 27093085]; CALM2 (BioGRID) [PMID 27093085]; CALM3 (BioGRID) [PMID 27093085]; CBL (IntAct/BioGRID/HPRD) [PMID 11894095]; CBLB (BIND) [PMID 14737190]; CCDC6 (BioGRID) [PMID 35384245].
SH3GL2 interacts with CD2AP (IntAct/BioGRID) [PMID 12672817, 31413325]; CHRM2 (IntAct/DIP) [PMID 25517094]; CHRM4 (IntAct/DIP) [PMID 25517094]; CLEC3B (IntAct/BioGRID) [PMID 21900206]; CYB561A3 (BioGRID) [PMID 23146885]; DACT1 (IntAct/BioGRID) [PMID 21900206]; DLGAP4 (IntAct/BioGRID) [PMID 21900206]; DNM1 (IntAct/BioGRID/HPRD) [PMID 9341169, 11877424, 15834155]; DNM2 (BIND/IntAct/BioGRID) [PMID 14737190, 15834155, 16696976, 17257598]; DNM3 (BioGRID) [PMID 18602463]; DPPA4 (IntAct/BioGRID) [PMID 21900206]; DPYSL4 (IntAct/BioGRID) [PMID 21900206]; DRD3 (IntAct/DIP) [PMID 25517094]; DYNC1I2 (BioGRID) [PMID 28718761]; DYRK1A (BioGRID) [PMID 19722700]; EGFL6 (IntAct/BioGRID/HPRD) [PMID 16169070, 21900206]; EGFR (IntAct/BioGRID/HPRD) [PMID 11894095, 15456872, 24658140, 24854121, 25402006, 31980649]; EMD (IntAct/BioGRID/HPRD) [PMID 16169070]; ERH (IntAct/BioGRID/HPRD) [PMID 16169070]; F13A1 (IntAct/BioGRID) [PMID 21900206]; FBXO32 (BioGRID) [PMID 27720640]; FXR1 (IntAct/BioGRID) [PMID 21653829]; FYN (IntAct) [PMID 31413325]; GCH1 (IntAct/BioGRID) [PMID 21900206]; GSTM3 (IntAct/BioGRID) [PMID 21900206].
SH3GL2 interacts with HLA-DQA1 (IntAct/BioGRID/HPRD) [PMID 16169070]; HRH1 (IntAct/DIP) [PMID 25517094]; HRH3 (IntAct/DIP) [PMID 25517094]; IGHM (IntAct/BioGRID) [PMID 21900206]; IL6 (IntAct/BioGRID/HPRD) [PMID 16169070]; IPO11 (BioGRID) [PMID 22939629]; ITCH (BIND/IntAct/BioGRID/HPRD) [PMID 14684745, 14737190, 26613292, 28235806]; ITSN1 (IntAct/BioGRID) [PMID 21900206]; KHDRBS1 (IntAct) [PMID 31413325]; LCP2 (IntAct/BioGRID) [PMID 21900206]; LRRK2 (IntAct/BioGRID) [PMID 22998870, 25501810]; MAP4K3 (HPRD) [PMID 11384986]; MAPT (IntAct) [PMID 35063084]; MAST2 (IntAct/BioGRID) [PMID 21900206]; METTL14 (BioGRID) [PMID 36597993]; NCALD (BioGRID) [PMID 33961781]; PAK2 (HPRD) [PMID 16374509]; PAXIP1 (IntAct/BioGRID) [PMID 21163940]; PCM1 (BioGRID) [PMID 35384245]; PDCD6IP (IntAct/BioGRID/HPRD) [PMID 12034747, 15456872, 17174262, 17350572]; PHF2 (BIND) [PMID 14737190]; PPP1R21 (IntAct/BioGRID) [PMID 21900206]; PPP6R1 (IntAct/BioGRID) [PMID 21900206]; PRNP (BioGRID) [PMID 29791485]; PRR14 (IntAct/BioGRID) [PMID 21900206].
SH3GL2 interacts with PRR5-ARHGAP8 (BioGRID) [PMID 33961781]; PTPN23 (IntAct/BioGRID) [PMID 17174262]; RAPH1 (IntAct/DIP) [PMID 24076656, 25517094]; RBM39 (BioGRID) [PMID 28302793]; REPS2 (BIND) [PMID 14737190]; RET (IntAct/BioGRID) [PMID 35384245]; SH3GL1 (IntAct/BioGRID) [PMID 16115810, 21900206, 25416956, 26186194, 28514442, 33961781 and 1 more]; SH3GL3 (IntAct/BioGRID/HPRD) [PMID 16115810, 21900206, 26186194, 28514442, 33961781]; SH3KBP1 (BIND/IntAct/BioGRID/HPRD) [PMID 11894095, 11894096, 12218189, 15456872, 16164598, 21900206 and 1 more]; SHANK3 (IntAct/BioGRID) [PMID 21653829]; SLC17A7 (HPRD) [PMID 16606361]; SRGAP3 (IntAct) [PMID 25819436]; SYNJ1 (IntAct/BioGRID/HPRD) [PMID 9341169, 11292345, 29054882]; SYNM (BioGRID) [PMID 17437541]; TANGO2 (IntAct/BioGRID) [PMID 26186194, 28514442, 33961781]; TCEA2 (IntAct/BioGRID/HPRD) [PMID 16169070]; TERF1 (IntAct/BioGRID) [PMID 21044950]; TIAM2 (IntAct/BioGRID) [PMID 21900206]; TMEM108 (IntAct/BioGRID) [PMID 21900206]; TYMS (IntAct/BioGRID) [PMID 21900206]; WTAP (IntAct/BioGRID) [PMID 29507755]; ZNF219 (IntAct/BioGRID) [PMID 21900206]; ZNF580 (IntAct/BioGRID) [PMID 21900206]; ZXDC (IntAct/BioGRID) [PMID 21900206].
SH3GL2 is in a complex with CBL (CORUM) [PMID 11894095]; SH3KBP1 (CORUM) [PMID 11894095].